copper ion transport
Saccharomyces cerevisiae S288C, Gene Ontology annotations

The directed movement of copper (Cu) ions into, out of or within a cell, or between cells, by means of some agent such as a transporter or pore.

Identifier: GO:0006825
Parent terms: is a transition metal ion transport
Child terms with annotated genes: copper ion import (11); copper ion transmembrane transport (7)
Aspect: biological process
Evidence codes: IDA direct assay; IGI genetic interaction; IMP mutant phenotype

Genes annotated directly (8):
- ATX1 (copper metallochaperone ATX1): involved in, IMP PMID:9083054
- CCC2 (Cu(2+)-transporting P-type ATPase CCC2): involved in, IGI with UniProtKB:P35670 PMID:26004889
- CCS1 (copper chaperone CCS1): involved in, IDA PMID:9295278; IMP PMID:9295278
- COX17 (copper metallochaperone COX17): involved in, IDA (has input SCO1) PMID:15199057; IDA (has input COX11) PMID:15199057
- CTR2 (low-affinity Cu transporter): involved in, IMP PMID:11523804
- FET4 (Fet4p): involved in, IMP PMID:11523804
- SMF1 (divalent metal ion transporter SMF1): involved in, IGI with BSD2 PMID:9115231
- SOD1 (superoxide dismutase SOD1): involved in, IDA PMID:9295278

Complexes and other annotated entities (2):
- Superoxide dismutase 1 copper chaperone: involved in, IDA PMID:9295278
- SOD1-CCS1 superoxide dismutase heterodimer: involved in, IDA PMID:9295278

Further genes annotated to more specific terms (11):
- CTR1 (high-affinity Cu transporter CTR1)
- CTR3 (high-affinity Cu transporter CTR3)
- FRE1 (ferric/cupric-chelate reductase)
- FRE2 (ferric/cupric-chelate reductase)
- FRE3 (ferric-chelate reductase)
- FRE4 (ferric-chelate reductase)
- FRE5 (putative ferric-chelate reductase)
- FRE6 (putative ferric-chelate reductase)
- FRE7 (putative ferric-chelate reductase)
- PIC2 (Cu/Pi carrier)
- QDR2 (cation transporter)
